TNFSF4
Homo sapiens, Harmonizome dataset Pathway Commons Protein-Protein Interactions

tumor necrosis factor (ligand) superfamily, member 4. This gene encodes a cytokine of the tumor necrosis factor (TNF) ligand family. The encoded protein functions in T cell antigen-presenting cell (APC) interactions and mediates adhesion of activated T cells to endothelial cells. Polymorphisms in this gene have been associated with Sjogren's syndrome and systemic lupus erythematosus. Alternative splicing results in multiple transcript variants. [provided by RefSeq, Jul 2014] (NCBI Entrez Gene Database, 7292)

Link: http://www.ncbi.nlm.nih.gov/gene/7292
Set type: interacting protein
Association: protein-protein associations from low-throughput or high-throughput protein-protein interaction data
Measurement: association by data aggregation

Genes (2):
TNFRSF4 TRAF2
